regulation of CD8-positive, alpha-beta T cell proliferation
Bos taurus, Gene Ontology annotations

Any process that modulates the frequency, rate or extent of CD8-positive, alpha-beta T cell proliferation.

Identifier: GO:2000564
Parent terms: is a regulation of alpha-beta T cell proliferation; is a regulation of CD8-positive, alpha-beta T cell activation
Regulates: regulates CD8-positive, alpha-beta T cell proliferation
Child terms with annotated genes: negative regulation of CD8-positive, alpha-beta T cell proliferation (1); positive regulation of CD8-positive, alpha-beta T cell proliferation (1)
Aspect: biological process
Evidence codes: IEA electronic annotation; ISS sequence or structural similarity

Genes annotated directly (3):
- IRF1 (interferon regulatory factor 1): involved in, IEA; ISS
- SH3RF1 (SH3 domain containing ring finger 1): involved in, ISS
- MAPK8IP1 (mitogen-activated protein kinase 8 interacting protein 1): involved in, IEA

Further genes annotated to more specific terms (2):
- PTPN22 (protein tyrosine phosphatase non-receptor type 22)
- VSIR (V-set immunoregulatory receptor)
